Gene group: Peptidase family c19 (C19)
Species: Drosophila melanogaster
Database: FlyBase gene groups
Identifier: FBgg0001513
Child terms with annotated genes: C19 non-peptidase homologs (C19-NPH) (3); Usp deubiquitinases (USP-DUB) (20)

C19 non-peptidase homologs (C19-NPH) (3):
ec, PAN2, Usp39

Usp deubiquitinases (USP-DUB) (20):
- CYLD (Cylindromatosis)
- DUBAI (Deubiquitinating apoptotic inhibitor)
- faf (fat facets)
- not (non-stop)
- puf (puffyeye)
- scny (scrawny)
- Usp1 (Ubiquitin specific protease 1)
- Usp10 (Ubiquitin specific protease 10)
- Usp12-46 (Ubiquitin-specific protease 12/46)
- Usp14 (Ubiquitin specific protease 14)
- Usp15-31 (Ubiquitin specific protease 15/31)
- Usp16-45 (Ubiquitin specific protease 16/45)
- Usp2 (Ubiquitin specific protease 2)
- Usp20-33 (Ubiquitin specific protease 20/33)
- Usp30 (Ubiquitin specific protease 30)
- Usp32 (Ubiquitin specific protease 32)
- Usp47 (Ubiquitin specific protease 47)
- Usp5 (Ubiquitin specific protease 5)
- Usp7 (Ubiquitin-specific protease 7)
- Usp8 (Ubiquitin specific protease 8)
